positive regulation of mitotic cell cycle spindle assembly checkpoint
Saccharomyces cerevisiae S288C, Gene Ontology annotations

Any process that increases the rate, frequency, or extent of the mitotic cell cycle spindle assembly checkpoint, a cell cycle checkpoint that delays the metaphase/anaphase transition of a mitotic nuclear division until the spindle is correctly assembled and chromosomes are attached to the spindle.

Identifier: GO:0090267
Parent terms: is a positive regulation of cell cycle process; is a positive regulation of spindle checkpoint; is a regulation of mitotic cell cycle spindle assembly checkpoint
Regulates: positively regulates mitotic spindle assembly checkpoint signaling
Child terms with annotated genes: activation of mitotic cell cycle spindle assembly checkpoint (1)
Aspect: biological process
Evidence codes: NAS non-traceable author statement

Genes annotated directly (4):
- SLI15 (Sli15p): involved in, NAS PMID:19158380
- IPL1 (aurora kinase): involved in, NAS PMID:19158380
- BIR1 (survivin): involved in, NAS PMID:19158380
- NBL1 (borealin): involved in, NAS PMID:19158380

Complexes and other annotated entities (1):
- Chromosomal passenger complex: involved in, NAS PMID:19158380

Further genes annotated to more specific terms (1):
- MAD1 (coiled-coil domain-containing protein MAD1)
